Transcription factor: PCGF2 (polycomb group ring finger 2)
Species: Homo sapiens
Database: ChEA3 tissue library, all tissues
Content: genes co-expressed with the factor in samples of this tissue

Co-expressed genes (300):
CASKIN2, PTMS, NLGN2, CSNK1E, ZNF219, SOX12, PRR36, SMARCA4, PTOV1, ATN1, TMEM94, MARCKSL1, MEX3A, ZNF48, TPSG1, EFS, B4GALNT4, FAM171A2, MIDN, CACNG7, MLLT1, NT5DC2, ZNF428, TRAF4, PPP1R1B,
FOXP4, OBSL1, ZNF618, ANO8, NFATC4, SBK1, KDELR1, MTA1, SHC2, LLGL2, PIK3R2, SSBP3, SIX5, ZACN, PSMD3, METRN, NR2F6, MEGF8, RCOR2, IGF2BP2, SLC2A4RG, RHPN1, CBX1, FGFR1, EFNB3,
ADGRL1, VANGL2, FKBP10, TEAD2, HID1, SOX2, B4GALT2, ZNF358, CACNA1H, PPDPF, TMEM132A, SPINDOC, TTYH3, DDR1, DLGAP4, BCAR1, ERF, ECI1, LZTS2, TEAD3, SEZ6L2, FBRSL1, MAGEF1, MEX3D, PLCG1,
ZNF205, MEIS3, TNPO2, AGAP1, MARK4, PLXNA3, NAT14, CTXN1, TBC1D16, CAMSAP3, CELF5, ARVCF, AP3D1, CDH24, MDK, CRIP2, GNAS, TCF7L1, DPYSL4, RAB11FIP3, CD276, EPHB4, ANKRD13B, LINGO1, PELP1,
CBX2, CDC42BPB, MMP15, GLIS2, KHSRP, FGFR4, GTF2IP1, ZBTB12, ARHGAP33, PTPRF, LSM14B, PLXNB3, MED24, SMO, DAG1, FBXL19, FAM171A1, RHBDF1, ADAMTS7, ZIC1, ZIC5, FBF1, PRR12, DVL3, DPYSL3,
MAGED4B, CASC3, KHDRBS1, ARHGAP39, CTBP2, DBNDD1, GRB7, DYNLL2, ZNF532, RPS15AP38, LLGL1, ARFGAP1, PLXNB1, CARHSP1, NIPSNAP1, NR2F2, DBN1, CACNB3, MUC6, ZNF629, FSCN1, DLG5, BRSK2, IGSF9, SALL2,
GPC2, RBFOX2, RAC3, CDC42EP1, VAT1, ZC3H7B, TMEM184B, TSC2, NACAD, NPDC1, BAG6, ERBB2, WIZ, CNTFR, DTX3, GNB1, RPL37A, AUTS2, RPL38, EPN1, FZD2, BCL9, LRRN1, SOX13, CADM4,
VWA1, GDI1, GIPC1, PLEKHG5, MATCAP1, NCOR2, MTCL2, TUBB2B, VAV2, CHPF, IGFBP2, NECTIN2, NKAIN1, ZMYM3, AGPAT1, NXN, SCRIB, SLC25A29, AGAP3, NOTCH3, WBP1, ZMYND19, RPL37, SSRP1, SELENON,
ZNF423, CELSR3, NDN, PLXNA1, ACAP3, NACC1, RNF187, STRN4, GPC1, CENPV, ARHGAP35, TMEM8B, ELAVL3, CYTH2, SEMA4C, PATZ1, RING1, CEP170B, GPT2, CNOT12, MAP6, ENTREP3, FOXH1, RND2, RPS29,
AFDN, SMARCD1, HES4, ISYNA1, LDOC1, ARHGEF17, FGD1, RTKN, UBE2S, ANKRD11, LRP3, NR2F1, YWHAE, PTPN23, TRAF7, UBQLN4, HDGF, NME4, PLEKHG2, ZDHHC9, COX7C, LAMA5, SERPINH1, CNIH2, GPR153,
SREBF2, PRRC2B, TCF3, EPB41L1, HES5, ZDHHC8, PPP1R26, IGLON5, KCTD15, TSPAN11, AMH, CTD-2218G20.1, ZNF768, PTPRS, RPS15A, NHSL3, SYDE1, ATXN2L, DLG3, ARMCX7P, L3MBTL4, SCAF1, CUL7, DAB2IP, ZFHX2,
TRIM28, MYH10, SRCIN1, PDAP1, PTK7, EHMT2, RP11-542C16.2, ETV4, APP, UBA1, SH3BP4, DDAH2, BASP1, PGRMC2, AGRN, SGSM2, MDFI, PHF21B, GOLM1, RAPGEFL1, NALF2, NINL, KPNB1, HS6ST1, CTB-50L17.10
